Organism: Homo sapiens
Source: KEA3, PhosD.All library
Content: substrates predicted by PhosD

Predicted substrates (5):
RUNX2, STAT6, TP53, TP63, TP73

Kinase: TP53RK (TP53 regulating kinase)
